Disease: lymphoproliferative syndrome 1
Species: Rattus norvegicus
Database: Rat Genome Database disease ontology annotations
Description: A lymphoproliferative syndrome characterized by autosomal recessive inheritance, early childhood onset of Epstein-Barr virus-associated immune dysregulation typically manifesting as lymphoma, lymphomatoid granulomatosis, hemophagocytic lymphohistiocytosis, Hodgkin disease, and-or hypogammaglobulinemia and that has material basis in homozygous mutation in the ITK gene on chromosome 5q32.
Identifier: DOID:0060707
Synonyms: EBV-associated lymphoproliferative syndrome, autosomal 1; ITK-RELATED DISORDER; LPFS1
Parent terms: is a autosomal recessive disease; is a lymphoproliferative syndrome
Evidence codes: ISO sequence orthology

Genes annotated directly (1):
- Itk (IL2-inducible T-cell kinase): ISO from CTD; ISO from OMIM; ISO from ClinVar PMID:16199547
